Fraser like syndrome
Homo sapiens, Enrichr library Rare Diseases AutoRIF Gene Lists

Set type: genes associated with a disease
Resource: https://amp.pharm.mssm.edu/geneshot/

Genes (43):
ADAM12, ARC, ARL6, BBS7, C5, CDKL2, CDKL3, CDKL5, CXCL2, EED, EGFR, EZH2, FBLN1, FRAS1, FREM1, FREM2, FURIN, GDNF, GPI, GRIP1, HMCN1, HMCN2, HOXD11, IGFBP3, INA,
MIP, MKKS, NAV1, NSD1, OSM, PAPPA, PAPPA2, PLAA, PRND, PRNP, RHO, SACS, SCN5A, SIX2, TLR5, TNF, UBC, VWA2
